microRNA set: regulation of transcription regulatory region DNA binding (GO:2000677)
Species: Mus musculus
Database: miEAA, GO Annotations indirect mature

microRNAs (6):
mmu-miR-17-5p, mmu-miR-20a-5p, mmu-miR-223-3p, mmu-miR-26a-5p, mmu-miR-342-3p, mmu-miR-377-3p
